Organism: Homo sapiens
Source: Enrichr library GeDiPNet 2023
Set type: genes associated with a disease
Resource: http://gedipnet.bicnirrh.res.in/

Genes (411):
RXRB, CCND1, XAF1, MX1, PTGS2, MAP2K2, HRH4, CAV1, PLCE1, TFAP2C, ICAM2, CDKN2A, MMP10, PRKAA2, FBP1, PRDX5, CLCN3, KISS1, TNK2, FGFR2, HRAS, ID4, CTNNB1, ALDH1A3, PAX6,
SLC1A2, SCRN1, CST7, DDB1, ITGA8, STAT3, ERCC1, PGAM1, APC, MT2A, APEX1, CLN3, RPL18, RPL13, KRT20, RBP4, MIA, KMT2C, FAM13A, MED12, MLH1, PDGFRB, ZNF177, PSCA, SCNN1G,
TYMS, WEE2, TAF15, CPSF1, POLR1H, HOXA2, TEX14, POLE, MAPK3, DNAAF5, KISS1R, MET, CDH1, SPAG1, TP53, MLKL, DNAAF6, FHIT, KLF6, ZNF160, SNAI1, MSLN, KMT2A, DRC1, AXL,
CTSL, CCDC39, BRD2, PIK3CA, EPHX3, PPARG, NT5E, DNAJB13, EPHA8, CFAP221, TTN, DES, BIRC5, MAPK1, TBX3, TWIST1, VEGFA, BMPR1B, TIMP3, SNX5, DNMT3B, TNFSF9, ERBB2, SPRR2A, EPHA2,
GBA1LP, NDUFS1, CST1, HNRNPL, WDR46, PTPN11, IL32, GMPR2, ODAD1, RNF43, TUBA1C, TNF, TLK2, STK26, EPHA10, MTOR, PRR5-ARHGAP8, MIR22HG, ROS1, FILIP1, THBD, BRD3, NME8, EPHB4, GLI3,
MUTYH, RRP9, RAD23A, RSPH4A, EEF1A1, SLC16A3, MUC1, COPS7A, DNAAF3, BCL2L1, NOS3, BAP1, EEF1A2, DCLK1, ENO1, CNPY2, CLDN3, BMPR1A, FST, PYCARD, SCNN1A, PHB1, RUNX3, DNAAF11, PRKCB,
FAT4, DNAAF4, NPY, CARMIL2, KRAS, NDUFV1, ALOX5, PTEN, SREBF2, DNMT1, MSX1, PRKAA1, ZBTB20, CHRNA3, CDKN1A, DPAGT1, SCNN1B, GNAS, AURKB, PLPP1, MINK1, CDKN2D, RORA, MUC6, GHSR,
UMPS, CCT7, FAM168A, RPS6, ZNF593, CCAT1, CASP8, CA1, ING1, KLK10, BMP2, B2M, EBI3, IL6, RPS21, PTOV1, NDUFA2, CTNNA1, CKB, TPM3, RANBP10, JAK3, MCIDAS, SERPINB2, F2R,
DPYD, APOA1, HTR1A, OFD1, AKR1C3, MTHFR, NTRK3, PTPRF, WIF1, ARFGAP2, IGFBP3, DNAL1, BMP7, ZNF559, ARL6IP5, IRF1, CD44, PRKD2, DNAH5, PRKAB1, CFTR, GAS2L2, CASP10, JUN, POLR3K,
ODAD3, CDKN1B, NPM1, IGFBP7, FGFR1, TYMP, EPHB1, SMAD4, CNOT9, PA2G4, EGFR, HBEGF, PPIA, SUCLG1, HSPB1, NBAS, JRK, RSPH1, ECM1, DNAH11, ACE, PTPRG, SERBP1, PRNP, MLF1,
HSPA8, HIKESHI, MARK1, MAP3K9, ACAD8, ALDOB, DNAAF19, MAPK14, CSMD1, SPZ1, HMOX1, DNAI2, ALB, MAP2K1, BIRC2, BRDT, CREBBP, MAP3K6, PREP, DCBLD2, TMEM63A, ERBB3, ABT1, XRCC3, HYDIN,
GRK6, TRPM7, NOP56, PLIN2, IDH3B, RSPH3, MRPL13, CHEK2, ARID1A, RAF1, UBXN1, DNAI1, BID, ADRB1, AHR, FGG, BRSK1, GAST, BOP1, RPS6KA3, SELENBP1, RARB, CA2, ERCC2, FCGBP,
ITK, ZNF667-AS1, MYC, SPEG, CXCL8, PLAU, GKN1, BLVRB, MAPK8, EXOSC5, RSPH9, SYMPK, NOTCH2, CCNO, FADS1, DRC4, WWOX, DNAH1, NRAS, ECHS1, RGS2, ULBP2, MBD3L2, CTSC, DNAAF2,
TRAP1, XRCC1, RPL15, SERPINA1, HSPD1, MRPS18B, SOD2, ACTC1, FYN, MTSS1, CHFR, PUS1, ATM, CDH2, AGTR2, RHOA, ZMYND10, ANXA5, RARRES1, ALDH7A1, ODAD2, TNFRSF9, CDK4, RPS19, FBXW7,
ACVR2A, STK36, RPS26, IL1RN, CRACR2B, KIT, GADD45A, CCDC40, IL6R, TGFBR2, RPS15, NAXD, LRRC56, PTPA, LGALS3, FSD1, GREM1, RBP1, DNAAF1, PLAGL1, SNRPB, REG4, ATP6V0D2, TRRAP, PPIC,
INSR, ODAD4, M6PR, RPGR, ACVR1, CTNNA2, IL1B, CYP2A6, BRAF, TGFA, KRT8, AFP, DRC2, DLC1, LRRC3B, CYS1, PPP2R1A, CFAP300, ZBTB24, SERPINE1, MMP7, ADRB2, URM1, BNIP3, BDNF,
PRPF19, HOTAIR, ITGA5, PDHA1, AREG, ERN1, GSTP1, MRPS11, FKBP2, CFAP298, IRS2

Gene list: Gastric Cancer
